Organism: Candida dubliniensis CD36
Source: Gene Ontology annotations
Aspect: molecular function
Evidence codes: IEA electronic annotation

Genes annotated directly (1):
- CRM1 (exportin): enables, IEA

GO term: nuclear export signal receptor activity
Combining with a nuclear export signal (NES) on a cargo to be transported, to mediate transport of a the cargo through the nuclear pore, from the nuclear lumen to the cytoplasm. The cargo can be either a RNA or a protein.
Identifier: GO:0005049
Synonyms: NES receptor
Parent terms: is a nucleocytoplasmic carrier activity
